# adhesion: increased

Organism: Nakaseomyces glabratus CBS 138
Source: Candida Genome Database phenotype annotations

Adherence to a substrate in the environment or in a host.

Genes whose perturbation gives this phenotype (8):
- ABF1 (DNA-binding protein ABF1): reduction of function, haploid, classical genetics, on HeLa epithelial cells ex vivo PMID:39360930
- HLP: null, haploid, classical genetics, to ovary epithelial cells PMID:24987864
- HMX1 (Hmx1p): null, haploid, classical genetics, to ovary epithelial cells PMID:24987864
- MED2 (Med2p): null, homozygous diploid, classical genetics, adherence to Lec2 epithelial cells PMID:25070095
- PDR1 (drug-responsive transcription factor PDR1): gain of function, haploid, classical genetics, adhesion to epithelial cells PMID:23460523; activation, haploid, classical genetics, adherence to CHO-Lec2 epithelial cells PMID:27303714
- RIF1 (DNA-binding protein RIF1): null, haploid, classical genetics, increased adhesion to Lec2 epithelial cells PMID:15686568
- SSR1: null, haploid, classical genetics, to ovary epithelial cells PMID:24987864
- SUB2 (ATP-dependent RNA helicase SUB2): overexpression, haploid, classical genetics, to both stomach and kidney epithelial cells PMID:38743788
